CTCFL (CCCTC-binding factor like)
Homo sapiens, ChEA3 tissue library, lymphatic

Content: genes co-expressed with the factor in samples of this tissue

Co-expressed genes (300):
KLK10 LRRTM1 DPEP3 RP11-64D22.5 DAPL1 C1QL4 RP11-112L18.1 MTND5P35 TNNI3 CHEK2P3 H1-1 RP13-644M16.1 KLK11 OR7E28P PRKCI OR7E89P OR2W1 RP11-17M15.4 EPHX3 IGKV1-12 PRSS37 RP11-14I2.2 M1AP IGLV3-27 HHLA1
CLDN3 LEMD1 RP11-126O22.3 MTCO1P55 LRRK1 OR5D17P MTCO3P8 MTND5P30 POU2F3 PCDHA6 MTND5P27 MTND5P9 KCTD1 CYP4A27P ROS1 CH17-60O17.7 FXYD4 PTGS1 RP11-126O22.6 MRPL35P1 CRABP2 AP000349.1 AP000349.2 RP3-399J4.1 OR5AZ1P
OR10C1 ATXN3 SCGB2A1 SPON1 KRTAP11-1 KLK7 MTCYBP5 MTCO2P18 VIM2P DMBX1 MECOM SMR3A KCNK15 SNX31 DEFB4B OBP2A AC002075.3 DSP LRRC15 MTATP6P9 AVPR1B SLC34A2 AC130360.7 OR9G3P E2F6P4
OR14J1 SPINT2 AADACP1 RP11-126O22.9 CDK16 LAPTM4B RP11-126O22.2 KLK8 MTCO1P47 NEFMP1 RP13-644M16.5 OR9G9 RP11-23E10.4 GABRP TMEM41A LAMC2 ESRP1 LARP4B GJA8 ITGB6 CTB-95B16.1 MTCO3P18 CLDN4 OR7E5P ESR1
MTCYBP20 PRIMA1 RP1-81D8.5 TRBV26 AL031601.4 SCGB3A2 DEFB116 CTC-260E6.7 RP11-927P21.6 CLEC5A HNRNPA1P24 AHNAK2 PAX8 HOXD3 MTND5P3 MTATP6P31 PLAGL2 SAMD12 OR51P1P TRHR CST1 INHBA RPL12P40 MTND6P25 RP11-182E14.1
LYPD6B MEX3A ENPP7P5 MTND4P5 FUT5 RP11-8L18.2 KLK13 MTCO1P9 VN2R3P KLK6 VN1R68P XXBAC-BPG13B8.11 IGKV3D-31 PCDHB17P MTND6P11 FAM47E UBE2H RNF182 NCOA6 DCAF10 UGT2B7 TRIM64FP OR9A3P NOBOX PBX1
RP11-629O19.1 OR4A50P ARHGEF34P MAPRE1P3 MMP11 SLC28A3 EMX2 OR7E116P MXRA5 DSG2 AC007064.25 ITGB1P1 RP11-216M21.1 RP11-468N14.12 NTM CTB-31C7.3 FANK1 CCL11 PODNL1 REST GNG10P1 WT1 RP3-522P13.2 ADAMTS12 LRRC55
GID8 APELA MTCL2 FTL RP11-295P22.3 RP11-468N14.6 PIK3C3 MTCO1P12 TPGS2 MTPAP CEP89 RP11-1217F2.18 RP11-571E6.4 ALOX12P2 AADACL3 RP1-300I2.3 TSEN2P1 UBA1 MEIS1 C19orf33 KMT2C RP11-463C8.5 CGB2 OR51A2 IGLV4-60
TRBV12-1 PPP1R14C FGFR2 OR9A4 MTATP6P3 RHPN2 ZBTB7C NDUFA5P9 SBK1 CTC-235G5.2 KIAA1217 GARIN5A SLC2A1 NEO1 BICD1 RP11-324J13.3 MTND5P6 SLC9A4 BCL9 MTCYBP29 RP11-1082I11.2 LAGE3P1 CDKL2 ANKRD17 KCNMB2
VTCN1 ITGA11 TM9SF4 AC005178.1 RP11-362M19.1 RP11-301M17.2 KRTAP19-9P CTD-3051L14.14 OR6C69P FXNP1 CBX1P5 RP11-19P22.6 UPK3B AC007618.3 OR7D1P TSPYL5 AC139712.1 RP11-468N14.11 RPS26P30 MTND1P30 CTD-2085J24.5 IGLV5-45 SPECC1 OR10D3 OSBPL2
SIRT5 ACTR3B MTND4P27 COL11A2P1 OR2H1 SEC31A MTND5P19 FAM181A RP11-507K12.1 CALB1 KLHL24 ANKRD65 CYP2T3P RP11-313C15.2 PARD6B PDCL2P1 COL11A1 THAP12P5 RP11-351I24.3 PTGR2 SAMD4B EMP2 FRAS1 ELOF1 FRG2HP
RP11-347J14.4 RSPO3 GSTO2 ARHGEF5 XPR1 RP11-126O22.10 RP11-425D10.1 RP13-225O21.5 MLLT10 MTCO2P12 TMCO5A ARHGAP8 OR8H2 ZNF8 SLC48A1 CCDC6 ZMIZ1 PPP2R3A MSLN ITGBL1 HIVEP1 PABPC1P6 MARVELD3 NECTIN4 ATP6V1B1
